# hsa-miR-20a-5p (part 1 of 3)

Organism: Homo sapiens
Source: DIANA-TarBase v9

Targets supported by 2D-DIGE, HITS-CLIP, Luciferase Reporter Assay, PAR-CLIP (1):
PPP2R2A

Targets supported by 2D-DIGE, HITS-CLIP, PAR-CLIP (1):
ARHGAP1

Targets supported by 2D-DIGE, HITS-CLIP, PAR-CLIP, qPCR (1):
NPEPL1

Targets supported by 2D-DIGE, HITS-CLIP, qPCR (1):
- IMPDH1 (inosine monophosphate dehydrogenase 1)

Targets supported by CLASH (3):
- PHC1 (polyhomeotic homolog 1)
- C9orf78 (chromosome 9 open reading frame 78)
- ARL9 (ARF like GTPase 9)

Targets supported by CLASH, Chimeric fragments, HITS-CLIP, PAR-CLIP (1):
CERS2

Targets supported by CLASH, HITS-CLIP (2):
- PAQR5 (progestin and adipoQ receptor family member 5)
- PTPN23 (protein tyrosine phosphatase non-receptor type 23)

Targets supported by CLASH, HITS-CLIP, PAR-CLIP (3):
CEP120, GPATCH11, PGK1

Targets supported by CLASH, HITS-CLIP, PAR-CLIP, qCLASH (5):
- MTF1 (metal regulatory transcription factor 1)
- EIF4G2 (eukaryotic translation initiation factor 4 gamma 2)
- LIF (LIF interleukin 6 family cytokine)
- MLXIP (MLX interacting protein)
- EREG (epiregulin)

Targets supported by CLASH, HITS-CLIP, qCLASH (2):
ZNF598, PLXNA1

Targets supported by CLASH, qCLASH (1):
MT-ATP6

Targets supported by Chimeric fragments (13):
- ZBED3 (zinc finger BED-type containing 3)
- SLC9B2 (solute carrier family 9 member B2)
- DHX34 (DExH-box helicase 34)
- TSC22D3 (TSC22 domain family member 3)
- HINT2 (histidine triad nucleotide binding protein 2)
- NOL12 (nucleolar protein 12)
- COA6 (cytochrome c oxidase assembly factor 6)
- RPS11 (ribosomal protein S11)
- POLR1C (RNA polymerase I and III subunit C)
- TMEM184B (transmembrane protein 184B)
- PIGF (phosphatidylinositol glycan anchor biosynthesis class F)
- UBB (ubiquitin B)
- PCBD1 (pterin-4 alpha-carbinolamine dehydratase 1)

Targets supported by Chimeric fragments, HITS-CLIP (22):
- CNEP1R1 (CTD nuclear envelope phosphatase 1 regulatory subunit 1)
- DLX1 (distal-less homeobox 1)
- EFNB2 (ephrin B2)
- FOXF2 (forkhead box F2)
- IGSF3 (immunoglobulin superfamily member 3)
- KCTD12 (potassium channel tetramerization domain containing 12)
- LHX4 (LIM homeobox 4)
- NAA25 (N-alpha-acetyltransferase 25, NatB auxiliary subunit)
- NIPA1 (NIPA magnesium transporter 1)
- PDF (peptide deformylase, mitochondrial)
- PLPBP (pyridoxal phosphate binding protein)
- SIN3B (SIN3 transcription regulator family member B)
- SMARCE1 (SWI/SNF related BAF chromatin remodeling complex subunit E1)
- SMCR8 (SMCR8-C9orf72 complex subunit)
- TARDBP (TAR DNA binding protein)
- TMX3 (thioredoxin related transmembrane protein 3)
- TRMT5 (tRNA methyltransferase 5)
- TSPYL2 (TSPY like 2)
- VAMP2 (vesicle associated membrane protein 2)
- ZNF322 (zinc finger protein 322)
- ZNF703 (zinc finger protein 703)
- ZNRF3 (zinc and ring finger 3)

Targets supported by Chimeric fragments, HITS-CLIP, Luciferase Reporter Assay, PAR-CLIP (1):
- BCL2 (BCL2 apoptosis regulator)

Targets supported by Chimeric fragments, HITS-CLIP, Luciferase Reporter Assay, PAR-CLIP, qCLASH (2):
CCND1, E2F1

Targets supported by Chimeric fragments, HITS-CLIP, Microarrays (1):
- ZC2HC1A (zinc finger C2HC-type containing 1A)

Targets supported by Chimeric fragments, HITS-CLIP, Microarrays, PAR-CLIP (6):
- FCHO2 (FCH and mu domain containing endocytic adaptor 2)
- RAB5C (RAB5C, member RAS oncogene family)
- RACGAP1 (Rac GTPase activating protein 1)
- SYBU (syntabulin)
- TMEM167A (transmembrane protein 167A)
- YWHAE (tyrosine 3-monooxygenase/tryptophan 5-monooxygenase activation protein epsilon)

Targets supported by Chimeric fragments, HITS-CLIP, Microarrays, PAR-CLIP, qCLASH (4):
F3, SLC30A7, TXNIP, UHMK1

Targets supported by Chimeric fragments, HITS-CLIP, PAR-CLIP (85):
ACTR2, AFF4, AKAP11, AP1G1, ATG4C, BBX, BNIP2, BTG2, CBX3, CBX5, CCNT2, CCT2, CDC37L1, CNST, DCAF8, DDX5, DYNLRB1, ELK3, EZH1, FAM199X, FEM1C, FRS2, GMPS, GNA12, GOLGB1,
GPR63, HDIP1, KIAA1191, KLHL15, KPNA4, KRT10, LASP1, LEPROT, LHFPL2, MARCHF7, MAVS, MEF2A, MORF4L1, MRTFB, MTMR4, MTUS1, NEDD1, NFIB, NSD1, OSBP, PAICS, PANK1, PBRM1, PCNX4, PDE7A,
PI4KB, PLAG1, POLDIP2, PPP1R15B, RAB12, RBM12B, REV3L, RRAGD, RUFY2, SEC62, SFMBT1, SFXN5, SH3GLB1, SIPA1L2, SKI, SMAD5, SMARCA2, SNX16, SRP9, STC2, SYDE2, SYNCRIP, TBC1D2B, TBCEL, TFAM,
TMEM168, TXNDC12, TYW5, USP37, USP46, WIPF2, XPO5, YTHDF1, ZNF2, ZNF664

Targets supported by Chimeric fragments, HITS-CLIP, PAR-CLIP, qCLASH (60):
RYBP, CCDC71L, USP31, AGO2, SNTB2, MYLIP, TVP23B, ANKRD52, PFKP, STT3B, CMTR2, FOXK2, SOX4, ANKRD13C, DMXL1, IRF9, TRIB1, PROSER1, FEM1B, TBC1D17, ZNF367, CLIC4, TBC1D9, REEP3, CASP2,
NIBAN1, UNK, CSNK1A1, GPR137B, ULK1, NPEPPS, TNFRSF10B, EPRS1, NFIC, NFAT5, EFNA3, TPR, FBXO28, FAM117B, RAB22A, ARFGEF2, BCL2L11, MT-CO3, ASAP2, BIRC5, UBR4, KCMF1, TNKS2, MIDN, PANK2,
NCKAP1, EMSY, HMGA2, GAN, HIF1AN, EFCAB14, ARID4B, RMDN3, MAPK1, CDC50A

Targets supported by Chimeric fragments, HITS-CLIP, qCLASH (6):
ZFYVE21, PPP4C, B2M, ACTN4, LAPTM4A, ACBD3

Targets supported by Chimeric fragments, PAR-CLIP (12):
AEN, C3orf38, CCNG2, CMPK1, DYRK3, FBXL3, GCC1, GTF3C2, HOXB2, SLFN11, USP44, ZNF561

Targets supported by Chimeric fragments, qCLASH (2):
- RPL37A (ribosomal protein L37a)
- SLC10A3 (solute carrier family 10 member 3)

Targets supported by HITS-CLIP (4260):
ZNF609, INPPL1, MDGA1, MOBP, SH3GLB2, TRIM59-IFT80, RTL6, PDE4C, UTP18, TMEM167B, ANKRD36C, RAB3B, ENSG00000228144, KIAA1958, LSM14B, ALCAM, FSTL1, RLF, POLA1, KCNA6, ZNF652, PARD3B, ZNF641, PTTG1IP, DTX4,
KLHL18, TAF1B, MOCS2, ZSWIM3, AASS, AP2S1, MDC1, MRPL17, SRPRB, HNRNPH2, ZNF512, KCNH1, ZNF587B, BTBD9, OXCT1, GPHN, GORASP2, DPH1, REPS2, HMGB2, PEG3, NMNAT2, GDF10, ENAH, CSTPP1,
MAP3K1, ZBTB16, TM7SF2, THY1, PREX2, PEX11B, ENSG00000288674, CSMD2, CSNK1A1L, CDK19, RPAIN, BACE1, PRICKLE1, MDFIC, SLC38A7, TDRD6, WDR7, YEATS2, GPR85, VSTM2A, ABHD11, PCDHGC5, ELF3, IDE, RAB9A,
OSBPL2, CDC7, MCTS1, RIOX2, MAP2K2, XXYLT1, TAS2R13, NAV1, DVL1, TMEM116, INSYN2B, TMEM176A, SKIC2, SMC3, SACM1L, DOCK7, BCL9, PRELID3B, BRSK2, BCAS2, MAFG, PIK3R4, CRLF3, HIF3A, RPP40,
NCAM1, ACYP1, AHCYL1, CIITA, LIPA, UPF3B, ATXN2L, BLMH, TMEM67, ARHGAP21, MARVELD3, NMI, CDK10, NAA35, SEPTIN7, ENSG00000288550, GIMAP4, PPP3CB, GJD4, TSPYL5, GRB10, MARVELD1, MRPL47, WDR55, LHX6,
PGRMC2, CCL1, ACTR3B, DNAAF5, WDR73, FITM1, PDE5A, CENPO, STK4, UROD, NEURL1B, CHID1, ENSG00000289027, CITED2, TEAD4, ADPGK, NDUFB6, KLHL25, SNX10, NAPA, AFG1L, KLHL27, GALNT11, IGFBP4, SLCO1C1,
PCDHA8, VPS50, GTF2E2, SNPH, PPT2, CTPS1, GSDME, COL12A1, GGA2, GOLIM4, LMLN, SF3B2, TXNL1, MAGEF1, CASP6, BCLAF1, ENSG00000289685, METTL18, DHX37, SETBP1, PAK3, POFUT2, LRP4, CCNQ, PTPRR,
ZNF488, PCDHGB3, ELOVL1, HES5, FHOD3, C16orf89, MPP2, TACC2, SEC61B, HCLS1, PPP2R2C, MRE11, COBLL1, CACNA2D3, PIGG, YARS1, KCNQ5, ORC4, PXN, MIGA1, FAM241B, TMEM117, ARHGEF11, TCEAL1, COG1,
HSDL2, BHLHE40, SNN, ALS2, CYB5R4, RPL10A, UBE2Q1, TMEM128, ITSN1, NAAA, SCG3, MAMLD1, PPP2R5E, PLEKHA7, SHLD2, MAP4K5, BCO2, CNTN2, TJP3, ZBTB49, PKP1, NCOR1, PDK2, PANK4, OSM,
GNB2, SLC4A10, ENSG00000289653, CD82, CREM, GDF5, HHIP, GUF1, ENOX1, COPS8, TBC1D10B, NRG2, PIP5K1A, DUSP14, GAMT, CLGN, ENSG00000286235, FGF13, PSMF1, ICAM1, ERICH3, CAPN9, DYRK1B, PLXND1, HAUS3,
PHF11, CAPS2, ATP2B2, TBC1D19, RRAGB, IL17RB, TPP2, PER2, ATP13A1, PSMC5, IARS1, POLH, LAMC2, NCS1, GRIN2A, CDKAL1, PRC1, ROBO4, RPL32, JOSD1, PCDHAC2, CWF19L2, SDC4, PDXP, SLIT1,
PLCG2, SLCO3A1, MASTL, OPHN1, PSMD4, UNC5A, LRRC45, CCDC117, AIFM1, ARRB1, MANBAL, AP2A2, ZNF708, USP14, PPP2R2D, PEX10, ANKMY1, UQCC1, GRAMD1B, POGLUT2, DDN, ECHDC1, ZNF658, LRPAP1, SNX3,
ADORA2A, PEX3, DAD1, KIF26B, LETM1, NECAP1, BAG1, EXOSC9, PRDM12, GATB, ELOVL4, DORIP1, ENSG00000285238, ATXN7, RBBP4, JDP2, ZNF14, GRIA1, HSP90B1, GUCY1A2, CCDC110, CPEB3, ANKAR, MAGT1, ISOC1,
DONSON, BMP6, SAP18, HMCN1, TCP11L2, VAV2, SLC9A2, THEM6, ADGRD1, MFF, ARNT2, CDCA8, WDR13, FRMD5, VMP1, ZNF687, SYK, TMEM132B, PSMD11, METTL26, LDLRAD4, FOXO3, PTPN9, PIGS, KCTD8,
SIAE, PCSK9, ZNF554, MRPL13, POMP, CELA3A, WDR31, HMGCS2, PCIF1, FBXO46, ARHGEF37, GPR37L1, FAM171B, PRSS48, COL11A1, GPC4, NCALD, CDKN2B, COL13A1, SEMA3G, RSPH3, GLIS3, ZNF655, COQ7, NRDE2,
TNR, ALOX5AP, DOCK4, POM121C, ZNF100, ZNF438, UVRAG, PCSK1, THRB, NDST1, HSPE1-MOB4, EARS2, PDE3A, SCN2B, GOLM2, EXOSC3, MAGEE1, ATP6V1D, SUN1, HEATR5A, UTRN, MINDY3, TOM1L1, MRPL38, YTHDC2,
ENSG00000255508, DCUN1D4, TRAF5, OAS2, SPATA2, GLUL, ARL13B, ENSG00000255330, ENSG00000264058, SOX5, KCNIP4, ABRACL, PIAS4, ABCG1, ZNF595, GALNT10, MAGI2, DCAKD, FRK, RCBTB1, SLC8A2, SNX6, DAAM1, CHIC2, BTBD6,
RCC1L, AQP1, PRX, MAFB, N4BP2, WDR59, ZNF493, GAREM2, NOTCH3, CEP57L1, CHMP7, MYL12B, ARHGAP17, ENSG00000258677, PXMP2, THADA, CGN, RWDD2A, SEC22B, SLC20A1, ARSB, ZDBF2, DNAAF9, THOC2, GPN1,
SLC1A3, PTPRB, ZFP91-CNTF, MICAL1, GEMIN5, CAB39, POU5F2, PRR15, DOLK, CCDC177, ARPP21, YWHAH, COG3, ERI3, DCAF12, DNER, COPS2, STX10, NDRG4, ZNF562, RBFOX1, ST13, RGPD6, PLAAT2, H3C2,
SLC22A5, RASSF2, TMEM276, WDR76, MTREX, FBLN2, RAB8A, RAB40C, ATXN2, SLC8A3, PPIF, SYT11, ITGA5, MTOR, FUT8, CYBA, DOCK2, NDN, LOC128092252, ZNF566, SYNPR, CPA2, TADA2A, CPNE1, SIRAL2,
ZEB2, ZNF185, SUGT1, INPP4A, UQCRH, SNAP91, SLC39A13, IFT81, MMP15, METTL2B, BTBD8, CCDC3, METTL16, ZNF765, ZCCHC3, TUBE1, SENP1, CCDC92, TTC13, HHAT, OSBPL11, AGAP2, ENSG00000258881, PPP2R5D, NMRK1,
THBS2, LPAR2, KDM4B, DDX50, DGKD, AFG2A, ZNF670, DCC, ROR1, BANP, MMUT, ARFIP2, AASDHPPT, IFNAR2-IL10RB, IFT56, SPECC1L-ADORA2A, ADAMTS15, ITFG1, IDH2, ZNF880, SYNPO2, RUFY1, HSPA1A, PUF60, KNDC1,
GATAD1, IL1A, UAP1, SLC25A4, EGLN2, EIF5AL1, DIPK1A, PLCG1, CSRP1, SLC30A9, VWA8, CACNB2, TM9SF1, SUCLG1, MYO9B, RNF208, MSH3, CHD1L, CENATAC, CCDC167, ANKRD42, NFKB1, CAVIN1, SYN3, DYNC1LI1,
TEK, DYNC2I2, HNRNPL, UNC50, HEXB, ABCA2, CTTN, KLF15, PARPBP, BBS1, COMMD3-BMI1, CEP89, EVI2B, UNC13B, MRPL16, TRIM32, PCDHGB1, SCFD1, EXOC2, BLACAT1, SART1, CITED4, EBAG9, WDR44, SUSD1,
RAB4B-EGLN2, ST18, CLCN3, MRGBP, PCDH9, AGGF1, NKX2-2, MON1A, RARB, ST3GAL5, ZMIZ2, DIRAS2, LGALS3BP, ULBP2, CPLANE1, DNAJC4, RPA1, TEAD2, CBLB, SENP3-EIF4A1, FZD5, MAP2K4, NEIL1, CH25H, ADD2,
NEGR1, RNF220, MTSS1, ENSG00000288640, P3H2, NT5DC1, COQ5, STX16, GABRA1, ARHGAP11A-SCG5, DCLRE1B, ACAT2, MS4A6A, MRFAP1, ILDR2, KCNA1, MAN2A1, NLRP1, ZNF528, CHST11, NDFIP1, DTD2, KLHL6, PPP2R5C, SH3BP5L,
DDR2, MRFAP1L1, PPP2R2B, CORO6, SLC71A2, KLHL29, H3C1, SMARCC1, MYEF2, HSPA1L, GFPT2, CEP164, API5, HIP1R, MAL, NFYB, EML2, TRIM7, CASP7, LRRC40, NSMF, PRKRA, NAB1, LILRB5, PMP22,
HMGB3, HARS2, WDR74, PSMD1, TBC1D16, PPT1, DOCK11, NOL9, PALS1, GPI, GATA2, EAF1, PABPC1L2B, MRPS35, ZNF799, NRP1, ARRB2, ELAVL1, CIZ1, HERC3, BLOC1S5-TXNDC5, FEZ1, UBQLN2, EIF5A, SPRED2,
SRP68, SHQ1, HAUS6, LEO1, ZFAND5, ENSG00000282034, CEP76, THOC7, TENM3, PEAK1, PNMA1, PARD3, RNASEH1, MRPL2, NEO1, ZNF594, RRP8, ADO, RRM1, IPO13, CIAO1, NOL11, PDHX, ZNF268, NT5DC3,
NUAK1, KBTBD2, MATCAP1, AP5S1, EML6, MRPL21, LUC7L3, TBP, NADK2, FUT4, MEX3D, SLC9A9, PSMC2, DNAJC24, ANAPC16, ST8SIA2, PAOX, GGCX, RBM47, EBF3, DIDO1, ENSG00000285330, UNC80, BAG6, MOGS,
SEPTIN9, VPS41, QTMAN, MTFR1L, NFKBIZ, ABI3BP, DSP, MACO1, FAP, NDUFAF2, TNPO2, GPRASP3, THSD4, AIMP1, TNC, HACD3, PI4KA, ENSG00000272741, SCRN1, ELMOD1, ENSG00000258539, ARRDC4, ENSG00000267561, RPIA, MALSU1,
LIG4, RMI1, SEMA3C, ARPC5L, WDR62, PPFIBP1, P2RY14, SKP2, DOK6, SH3BP1, SGSM2, PDK4, PRMT9, MCF2L2, RFFL, GSK3A, PTPRM, APLNR, KRT18, DMTF1, HNRNPD, DENND5A, MAML3, NHEJ1, SLC17A6,
YEATS4, PFKM, ADAMTSL5, FNDC7, CHST10, ENSG00000288000, PIK3CB, ZNF335, CNBP, ENSG00000258465, ENSG00000285837, OPRM1, TMEM8B, GABARAP, IMP3, ANKRD26, GCG, MTMR10, C2orf68, PUS7L, TSHZ2, PI4K2A, INTS4, CYP51A1, CTIF,
RRP7A, QRICH1, GEMIN8, ANKLE2, MOCS3, UBE2N, DYNC2LI1, CBFA2T3, ITGA9, ORC3, KHNYN, BAIAP2, MIPEP, ATP2A3, DFFA, TXNRD3, ENSG00000285625, XK, LRRTM2, STOM, ZNF775, CHM, ZNF486, CCNYL1, TBL2,
EPHX4, POLR2J, TSC22D1, NELFA, ENSG00000258653, OGDH, TIPRL, SERPINB2, LIN54, RBM8A, RCAN1, FBXL17, CNDP1, COL3A1, LRRC39, HADHB, VWA5A, SNRPN, SLC18B1, SLC12A5, CCDC170, PITPNA, ETV3, CITED1, ZNF568,
SCP2, GRM8, CYP2C8, COL8A1, MAU2, CDAN1, POU6F1, SLC6A7, TUBGCP6, ENSG00000262526, ARID3B, ENSG00000255835, EPB41L4A, CPNE4, AFP, TMEM63A, ITM2A, TSR3, TCAIM, ZNF646, OSER1, MINAR1, TRMO, GLRB, KIAA1549L,
DTWD1, PPP1R9A, TIMMDC1, ENSG00000251537, NPTXR, MEGF8, UROS, TRIO, PRDM5, ENY2, SPATA20, ENSG00000290315, HDHD2, DXO, GEMIN4, ATRN, GNAI1, NEURL1, ARPIN-AP3S2, ZNF385B, COA7, RALGAPB, KEAP1, GLI3, ARMCX5,
AHDC1, AFDN, INCENP, BRD3OS, FBXO32, EDNRA, ADGRL3, PDHA1, PTCH1, SLCO2A1, ARK2N, TMEM278, MYO18A, LRIG2, ADK, ZNF263, ZC3H4, LYSMD1, CDK5RAP3, MCPH1, LIMCH1, FKBP5, BORCS7, SH2B1, RET,
ENSG00000259522, ERCC5, SUMO1, COQ8A, ENDOD1, FLVCR1, BAG5, GREM1, SLC12A4, MPV17, MRTFA, SCG5, GSTCD, LPAR1, KLHL22, NCAPG, DLST, LRCH2, RPS9, HSPBAP1, SCAF4, KCNC2, RPS20, SLC39A10, PNLIPRP2,
ID2, SLC68A1, SND1, RNF182, CAMSAP1, ZNF280D, SPG21, CDO1, ARHGAP31, SORCS2, TIMM23B-AGAP6, PPFIA2, METTL8, LOX, HNRNPH3, NAT14, UGGT1, DCTN1, ESD, ZNF776, CHD6, ADGRV1, TMEM263, ZNF66, LAS1L,
ZNF226, SLC7A14, SPRY2, THSD8, EVI2A, ISY1, PAQR3, LSM4, FRAS1, DNAJA2, TMEM39A, UTP6, MACROH2A1, RYR1, MYH7, HSD17B11, GREB1L, OCRL, ENSG00000285547, VSIG10L, ENSG00000267618, CYP1A1, VPS33B, TPPP, FGD1,
CLASP1, ANKRD1, S1PR3, RTF2, NKX3-2, DBNDD2, GMNN, MAST1, ENSG00000289697, EGLN1, TBR1, ERGIC1, MED23, FOLH1, RAPGEF5, MEIS2, PGAP2, WDR75, ARMCX3, MICU1, FCHO1, PLXNA2, ITGB5, CDS1, NEUROD6,
MYO5C, PCDHGB7, MTX2, LRP8, RAPGEF4, TPCN2, SEPHS1, HSPA9, PDGFA, FBXO34, STX7, CDON, SORT1, TBCK, VCF2, DEAF1, TUSC1, ZDHHC15, SMC5, PTCHD4, PABPC3, OR2L2, ST3GAL2, POLR3B, FNIP1,
NRXN3, SLC6A1, PAX3, NKD1, TAF10, BCL2L2-PABPN1, TSPAN5, LGMN, ELF2, SCIN, HROB, ATP5F1D, ATG13, DDX60, KIF2A, DCLRE1A, ENSG00000256646, KCNK1, AKT1, PRDX2, RIGI, NTSR2, HEPH, RAD54L, MCUB,
CERT1, EPB41L4B, RIMS2, ZSCAN18, SLITRK2, PRRC2C, GREM2, STXBP5L, PEX1, PAXIP1, STAG1, NR2F2, MRPL44, PNMA8C, ENSG00000283189, CCS, CNKSR1, FMO2, EIF3C, APOC2, PYCARD, LNPK, FAM107B, FAM171A2, ENSG00000289758,
PRSS16, SPPL3, RALGAPA2, ACE, ACKR3, ENSG00000249141, AGTPBP1, IQCJ-SCHIP1, DSC3, TEX14, LHPP, IER5, NR4A1, HOOK1, DESI2, MRPL3, RHOBTB2, VPS29, PSIP1, STK24, TRIOBP, GOLGA4, PRMT6, GTF3C1, CRACD,
GABRA3, SEC24C, LNX1, KCNK10, XPR1, TEX15, CENPC, PCDHA4, USF2, SGMS2, LAMA4, TMCO6, MID2, STX16-NPEPL1, CCT7, ENSG00000289695, ARV1, GHR, SLC50A1, ENSG00000268614, PYGO1, MECOM, MYO1B, THRA, PDZD8,
CCDC91, CTH, CDH19, ATM, ATP11C, WASHC5, PDZD2, METTL6, TRMT6, MMGT1, JAKMIP3, CHEK1, SEMA3D, ACOT11, MAGOH, PLG, MTURN, SGIP1, H3-4, PPIL1, GTF2A2, CTBP2, METTL14, DUS2, SPIN1,
GLUD1, OSGEPL1, TENT5B, VPS4A, MITD1, DENND2C, CEP20, MS4A7, SERPINE2, SAMHD1, FBXW7, CD14, COQ9, C2orf72, CSTF3, MRGPRF, DNAJC11, NNAT, CMBL, TMEM271, SLC30A6, NSUN7, HCN3, ENSG00000263020, EXT2,
XKR4, JMJD6, HK1, CNP, CNKSR2, LMO4, RPS10-NUDT3, ERCC6L2, VSIR, PECR, ACSL6, DCTN2, SFN, REXO2, LETMD1, STK39, BAALC, ENSG00000290263, PAK1, CAMKK1, TBX2, NLRX1, COL6A3, UTS2B, MAPKAPK2,
GALR1, UST, UQCRC2, ATG12, DNAJC22, ASB13, YIPF6, PTPN5, FRMD3, VDAC2, SLC19A3, ZSCAN26, SEZ6, CEP170, FBXO10, LRRC4B, MRPS17, PNPT1, IRF2BP2, TAT, GABRA4, C11orf24, MSI1, CWC22, DNTTIP1,
VPS13B, SLC22A17, ARX, STK33, FGF14, AMER2, KCNK6, POC5, MOCOS, HIBADH, ORC2, LOC128125816, FAIM2, LOC127903862, ERG, EME1, CDKN1C, ACAD10, GZF1, FAR1, PAQR9, YIPF5, RPL13A, ADAMTS9, AFF2,
PHYHIPL, EVI5, PAX9, MAP3K13, SF1, NOVA1, RNF8, ALDH1B1, ABCC9, MRPS22, SS18L1, GLB1, NCOA1, TMEM150A, LRRFIP2, R3HDM4, ARHGAP20, AGRN, ACAP2, BEND3, LANCL1, PCYOX1, PEAR1, WRAP73, OLFML2B,
SRD5A1, ENSG00000267748, DNAJA1, GNAO1, TECPR2, SEC61A2, PRPF40A, GOLM1, RNF213, MORC2, NELFCD, ENSG00000284946, ZFP64, GSC, ITGA1, RBFOX3, TOM1L2, DPP4, INTS10, ERO1B, C6orf132, DNM3, KDM3A, SRSF7, GRIA3,
INTS9, HEY1, PAPSS2, IAH1, COL1A1, SYNGR2, HECW1, SOX21, PLCB1, ZDHHC13, ADCYAP1R1, FEM1A, ADGRB2, C22orf39, KATNA1, CDYL2, SOAT1, PRIMPOL, ZNF691, CAMK1D, PARG, UFSP1, RNF44, ZNF382, HMGN3,
MRAS, LHFPL3, RASA3, SLC7A6, WASHC2A, THBD, SNX12, RUNDC3B, HCN1, ADCYAP1, PCDH8, RYR3, CASC3, PMS1, ARID1B, TMEM50A, RAP1A, RNPEP, CNOT2, SEC63, GASK1B, ADAT1, FOLR1, GLB1L, PSMD2,
PCDHA5, LATS1, PAPSS1, ENSG00000285130, C14orf119, FAM76A, CDC27, PROC, LCMT2, ZXDC, AP4B1, KANK4, PPIL3, MTMR6, TIGD4, SLC35D2, AVIL, ARID3A, TRAPPC5, VPS35, EHHADH, CENPP, TNNT3, TMEM69, CAP2,
AAGAB, WDR11, GOLT1A, SLC4A3, LURAP1L, TMEM60, PES1, TMUB2, TMC7, CEP55, NRIP1, FOCAD, IFI6, ATXN7L2, MFAP4, FAM107A, EEF1AKMT2, USP38, ZNF626, CTC1, TM6SF1, SOD2, KLHL42, ALDH18A1, B3GALT2,
WDR5, RASGRP3, GPC6, RNASET2, GPC5, CCNA1, NIPA2, CSTF1, PNRC2, LAMP2, OPRK1, SLAIN1, TSPAN14, DTNBP1, LRP2, NEXN, ARL2-SNX15, SMG5, NDUFAB1, DENND4B, CCSER2, TMEM219, ZMAT5, STRBP, TMEM196,
OTUD7A, NR4A3, SRGN, EIF1AX, CASTOR2, ENSG00000272410, NIPAL2, AATF, RPAP3, ENSG00000285982, HMGXB4, CLK1, SYNE3, TMOD1, MB21D2, FBXO38, SH3BP2, PITPNM2, GPR158, MRPL50, ZNF766, STXBP1, ZNF516, EXOC1, ENSG00000262660,
CYRIB, SERPINE1, DAZAP1, ACOT8, DGKG, MAML2, SIAH1, TRIM47, ZNF830, WWC2, THEMIS, ERCC3, ZNF669, RWDD2B, OTUB1, KIF18A, MED18, PF4V1, RBMS3, FKBP1B, HDGFL3, AP3M2, SLC10A6, KLHL41, TESPA1,
ENSG00000290146, TRANK1, BBS5, GLOD4, NUCB1, ALG9, RAB28, ENSG00000284461, FTO, CCDC127, ATOSB, ARHGEF9, CPLX2, FZD7, C4A, SLITRK1, SLC66A3, TNS2, INPP4B, GATC, ANAPC7, PGS1, RAPGEF2, BTK, BIVM,
DKK3, LMBRD2, ENSG00000285897, MAB21L1, CRYL1, CHST14, ACBD5, CD59, MUL1, ENSG00000250644, BCDIN3D, TCFL5, PTX3, PEDS1, KICS2, COL4A5, DCHS1, HERC6, APOL6, GP2, ATP13A4, MPV17L, PPIG, ASPNAT, LYRM7,
NDUFA5, FOXM1, ADAM22, PREB, UBE2H, IMPA1, APCDD1, GBA2, MATR3, MAP3K7CL, TBC1D23, DACH2, CD37, GCLM, NIPAL3, ENSG00000269242, PPAT, PLEKHA5, STAM2, FBXO25, FAM91A1, CPSF4, CDH5, CANT1, CHMP4B,
ANAPC1, PGAP6, CSMD1, LUM, ENSG00000289700, PPA2, LIMS2, ACTN2, CSNK2B, SRSF12, TFAP2C, GHITM, FAM241A, SLC35A5, CUX2, PLIN3, PRDM16, NOL4, PNLIPRP1, POLR1G, ATP2B3, SVIL, TRAK1, IGFBPL1, ZFP3,
ZFC3H1, SYT13, PTCD3, SLC25A40, NKTR, FOXO3B, TMEM254, PMVK, ZNF667, RIOK3, VCPIP1, NUDT2, AP1G2, NFRKB, KBTBD4, GABRE, TMEM268, RALGPS1, PCDHGA10, KCTD16, PRKCE, ENSG00000284820, GABPB2, WWOX, WDFY2,
APLP1, SV2A, WRN, BLM, ANKRD63, QRSL1, RAB3IP, PRPF38A, MAPDA, FZD10, PNO1, ZNF569, TSPAN1, OTUD5, DLC1, TTLL12, BGN, FXR2, RAB33B, TRMT10A, COX11, ALDH1L2, IL17RA, ZNF276, KIF21B,
PARVA, MED24, ENSG00000283952, RCAN3, BCL7A, NOVA2, DBF4B, CEP126, TCF3, DIRAS1, MFSD11, KIF19, MYRIP, BIRC3, ZNF224, PLXDC1, ABRAXAS2, ACOT2, VAV3, CIBAR1, HTR2A, C11orf87, IL1R1, QPCTL, PHYHIP,
ENSG00000271698, ANXA11, PROX1, SRSF3, FKBP7, ALDH6A1, CCT8, TRMT1L, KCNC3, SNX11, TMX2, MCU, HAPLN3, SLC6A14, NFYC, ZNF573, ANKHD1, MYH10, PTP4A1, SFRP2, TRIP11, PDE8B, DAP3, SOX1, SPIRE1,
WDPCP, CAP1, MMADHC, ADGRB1, EID1, CLHC1, NR2E1, RNPC3, UFD1, HAT1, ASMTL, ZSWIM1, ANKRD28, FOXG1, KANSL2, MUC1, SPINDOC, ENSG00000284969, NUP43, SUPT20H, FBP1, PIP4K2B, VWC2, SCN8A, FAM220A,
TARS2, ENSG00000268643, CSNK1G3, CPSF2, ENSG00000264813, GPN3, HRK, CBLL1, ENSG00000265690, SCN1A, PPFIA4, XAB2, INSYN1, ATP6V1G1, B3GAT2, EPB41L5, CBLN2, RELA, ENSG00000173867, PYGO2, TRA2B, GPR135, ZNF23, CNTNAP5, DRD1,
PIGX, ALDH5A1, IGDCC3, DDX47, COMMD2, RTN4RL1, EEF1A1, TAF13, PCDH11X, PARP4, CEP152, ZNF423, FMN2, NUP155, SV2B, FER, STARD9, G6PC2, THRAP3, GABRQ, FAM20A, ZC3H8, LRRK2, CNR1, NCOA2,
MAP2K6, TTC8, MED26, PCDHA6, ABCC4, PTHLH, MLXIPL, WNT9A, GRM1, ZDHHC21, NRAP, USP21, PABPN1, P2RY1, DLD, ADGRG6, TSC2, SCN1B, EIF3H, ZDHHC7, LAP3, GRK3, CDH13, DDX42, ST6GALNAC6-1,
PIGB, CD93, RAMAC, ANAPC4, CCNE1, LAMB1, HPCAL4, THAP2, STAB1, ZXDB, ARIH2, ACP3, RAB6C, RIOX1, RUSC2, HDAC4, MFHAS1, MPLKIP, SCHIP1, ZNF460, MAP9, MMS19, TP53BP2, SOX11, TMEM150C,
TNS1, AKAP12, A4GALT, FBXO42, TIPE1, NREP, LY75, MCHR2, INTS5, NOM1, UBP1, AGBL4, ACO2, TENM1, AK6, GPBP1L1, PIGA, IDI1, SPSB3, MBIP, ARHGEF17, MBOAT2, TFIP11, ATP5MC3, WIPF3,
MYH11, FBXO16, RNASE4, NONO, ZCCHC24, GPR26, ZNF467, FREM2, CD68, BHLHE41, GRM3, CCN2, GMPPA, ILF3, FPR1, IFT25, PLCXD3, EFR3B, KIF1A, THBS1, CUL2, WDSUB1, RMND5B, ABAT, NETO1,
ZSWIM6, RHOBTB1, RBM25, ALG14, FERMT1, SNX2, CHSY3, HYPK, SENP6, ELAVL3, COL25A1, CHRM3, HADHA, MBNL2, ENSG00000285901, GALNT15, DSN1, GOLGA3, POLN, OLA1, ARSK, TGFB3, TRMT11, SLC35A4, ZFP69,
KIDINS220, TMEM178A, GLT1D1, ARHGAP44, TANK, KLHL21, NBEA, ANKZF1, USP19, ITIH5, TMCC2, RNF175, KCTD10, OAZ3, MRPL40, FGA, MYO16, UBR7, DNAJC12, EIF4A1, HLF, CAPRIN1, HSPA12A, JPH4, ENSG00000283321,
EDNRB, MYD88, CTSD, APOL1, TIAL1, PPP1R13B, LPCAT1, CPSF3, HMG20B, RHNO1, ZNF430, ILKAP, NINJ2, SYN1, ZC3H15, ASTN2, HSF2BP, TFB1M, BLZF1, GPR180, SALL1, PALS2, ADRB2, DENND2A, IFNGR1,
ENSG00000285779, ATCAY, FAM133B, NUCB2, C9orf72, TEF, POLK, USP28, FXYD6, ARMCX1, MORC3, SNAP47, DGKB, NUMA1, PDS5A, ACTR10, ITGA2, RMP64, PACRGL, RTKN2, TESMIN, RETREG1, LRRC14B, TGIF2, COL20A1,
LONP1, PRRT2, OPA1, SMKR1, DDAH1, CELF4, ARPIN, NRF1, DLGAP4, ABTB2, TTC28, SPOCK2, SLC12A8, ZNF879, DPYD, GABRB2, SMARCA1, APC, LIN7A, PDCD6IP, PLA2G12A, XYLT1, TAFA2, CDC50B, DEPDC5,
NOLC1, KIAA0319, DCAF17, HPCA, RAB40B, CRTC1, KLHDC3, ENSG00000285943, PDZD4, SP8, KDM2B, CD109, PCDHGC4, CEP95, CAMK2B, ITGB3, ASIC1, PCED1A, APEH, SNX14, HNRNPLL, ENSG00000287694, DYNC2I1, PAK5, NR3C1,
CENPT, DRAM2, CCDC85C, CMTM4, GRB7, SGO2, SBF2, CALB2, ENTREP2, CDSN, SORCS3, TMCC3, LRRC32, DCTN6, LY75-CD302, VDR, ADGRG1, PPP4R4, CNFN, RPUSD3, ANO3, ZNF160, ZNF34, RNF19B, SMPD4,
AGAP5, DOCK8, MEX3B, RSPO3, DCAF13, GRID2, RCHY1, TDRKH, NRGN, DENND2B, TRIM16, DNTTIP2, GAP43, SGTA, PDLIM1, SDR42E1, USH2A, DPP10, BPHL, PCSK2, ZNF223, CBX6, SOS2, LMX1B, DCLK1,
MBD4, SRPX, VPS36, ENSG00000266086, XKR8, SMDT1, PDCD11, GPR155, RBX1, SACK1G, ZNF431, CLP1, ARHGAP39, RAB31, TBC1D25, BMPR1B, GRM7, DHX29, TNRC18, ZMYND11, POLR3C, PDGFRL, SPOCK1, PREP, TMEM170B,
MAP2, DNAJC8, HSPA13, ASXL1, FHL2, ARSJ, PLEKHA2, AFF3, EFNA5, SEC11A, MAP10, NSUN2, PKM, KIF13B, DIS3, MGAT4C, APOE, ZNF793, ATPSCKMT, VPS26B, DNAH11, TEAD3, BSN, ENSG00000285839, MED15,
CCT5, RUSF1, ARHGAP8, PRUNE2, PLEKHB1, NRCAM, BRINP3, PGM5, IFNLR1, SCRT2, DENND6B, EVC, ITGB2, TTC21A, DLG3, TXNDC17, ACSL5, HOPX, LRRC7, OAZ1, CACNA1E, TP53INP2, PPM1H, ENSG00000288591, LRRTM3,
PLEKHM3, ZNF410, SAP30, PCDHA11, HAUS2, SLC16A1, ENSG00000281039, SORBS3, ALDOA, WRAP53, MOB4, CLIP2, ADD3, ATP6V0A1, WNT10B, FERMT2, TENM2, TMEM181, SRSF11, FGFR3, IFT80, RAD1, HECTD3, MICAL2, KCNRG,
NBEAL1, PYCR3, PRDX6, TSPOAP1, ZBTB48, CACYBP, DYNC2H1, RNASEK, FOXO4, ZNF277, CDADC1, TNFSF15, MAP4, RAPGEF6, ALX4, FAT4, APC2, PPP5C, ZNF407, AMMECR1L, PTGER3, TRNT1, PLCE1, HERC2, PEA15,
HSD17B12, CINP, AMPD2, PGLS, UBQLN4, RMC1, MAN1B1, SHOX2, SPCS2, FBXL20, C5orf15, UQCR11, CFAP44, TWSG1, STIM2, NTM, MED16, B3GALNT1, KDM3B, PHTF1, GAD1, GNE, CC2D1B, CSNK1E, GRK5,
SKIC8, COX20, FAM43A, DDB1, CLSTN2, SP9, ABCA12, TRIM6, PHF20L1, MAGED2, GSTM3, ALG12, DHX57, MRPL15, ARMCX5-GPRASP2, ZNF780B, NYAP2, CCDC148, EMC2, JAKMIP2, UBA6, CTPS2, SNTG1, TDRD7, COXFA4,
RAB23, SCD5, HOXC8, NTAN1, FAM120C, ACACA, P4HA1, WDR6, USP7, MBTD1, ACBD6, FAM76B, NT5M, PIP4P2, SHPRH, SCARF2, TMOD2, CENPB, CAPN5, ZIC2, HACL1, AP1M2, IRS2, OPALIN, CNNM3,
DSTN, FAM149A, PNRC1, NALCN, SNX29, PUS1, SLITRK3, HECW2, ITGA8, IGSF11, MSANTD7, HDAC9, UNC119, YLPM1, ASNSD1, LAMTOR3, TSSK6, SORBS2, SLFN5, PLA2R1, CTAGE15, EXD2, GPNMB, ENSG00000285635, POU3F3,
LY6K, HADH, NLK, CYP27C1, LAMB2, RASGEF1A, INTS2, PCGF5, B4GALT3, ENSG00000203546, PSMD6, GPHRA, PRR12, RUNX1T1, AMZ2, USP48, MST1R, ELP2, RGS4, ENSG00000290183, APOOL, TLR3, PCDHGA5, R3HDM1, DPP6,
PAF1, TRPC3, POLM, SCN3B, ACAA2, EIF4E, C21orf58, TMEM107, FAM204A, PGAP4, KLF4, NDUFAF4, TENM4, BAG4, A1CF, BRCA2, H2AC17, UGGT2, KCNJ12, PITPNB, TRPV6, ASXL3, RAB1B, GLG1, PSMD10,
ADAMTS12, HAGH, DNAJB12, ALAS1, FAM177A1, PPAN, CHMP1B, REPS1, MARCHF5, PRR16, TUB, NRXN1, RHOT2, NOS1AP, NUP214, DUSP19, BAP1, APPL2, AHNAK2, PABIR2, LAGE3, SUPT6H, FAXC, ARMCX2, KIAA0930,
GMPR2, DGCR8, RGPD1, SYT14, AASDH, CNTN1, RNF13, GLUD2, HEY2, PHRF1, PARM1, DUS4L-BCAP29, ROBO2, CAMSAP3, WDR48, COL15A1, HYDIN, DNAJC1, GPATCH3, CLPTM1L, RUBCN, CHST1, ANKDD1A, ZNF57, ZC3H11A,
KDM1A, CENPN, BCAT1, ZNF649, SLC25A30, MAGEH1, PTPRQ, LRRC55, ABCB6, BCAN, NBPF19, THAP9, PLEKHA1, SESTD1, ZNF629, RBM39, SLC43A3, FAM135B, DCAF6, DUSP10, ZNF736, EIF2S3B, PKNOX2, AKR1C4, VIPAS39,
PCDHA7, CRELD1, PCDHB16, RHOV, IRF2BPL, MTRFR, FLT1, TRAF1, PRRC2B, STAMBPL1, HS6ST2, INTS7, CISD1, LRCH4, COMMD8, NEB, WASF1, CCNT1, ENSG00000266302, SMNDC1, DPY19L2, GTF3A, YBEY, PPP1R1B, HSPG2,
PCDH11Y, KCNJ3, CAMK2A, INA, NR1D1, ATP6V1H, TULP3, CACNA2D2, ARHGEF10, PLXNA4, ENSG00000283228, PERP, GRHL1, NALF1, SLC44A1, OSR2, ENSG00000286239, ACTN1, BUB1B, GRID1, ST8SIA3, FOXRED1, KIAA0408, CLPP, EIF3I,
SLC35E1, MARF1, ENSG00000287725, NDUFB9, TF, TDRD3, SMYD1, NXPH1, MAP1A, SRGAP3, NICN1, ZSCAN30, DET1, NOSIP, BRMS1L, FUNDC2, METRNL, APOLD1, UBE2V1, LDHA, SARS1, MYO1D, AKAP7, H4C16, PTPN12,
POU3F2, CACNA2D1, LIG3, RMND1, C2CD4A, TBC1D1, GATA3, PLAT, ERCC8, ADAMTS8, SPARCL1, ASCL1, ANO4, ENSG00000256861, CSRNP2, ICA1L, DDX20, CIRBP, SHROOM4, GABRG3, TAPT1, ENSG00000258864, SLITRK5, NAT10, PRKAB1,
PTPRN2, APOB, PTPRT, ADRB1, PAAF1, EIF2A, CNN1, HACD2, WDR19, CEP250, RABEP1, KCNQ3, PCDH19, ENSG00000277971, CHAF1A, PGP, GPSM1, GTF3C6, AAMP, KLF2, EPHA3, NDST2, RGS7BP, KNG1, AFAP1,
ARMC10, GFOD2, BRD2, ACER3, LTBR, PDE1C, MYLK, HNRNPK, SH3KBP1, PRRX1, SLC26A5, FLI1, ALKBH1, PSD, SORD, SORBS1, TAFA1, BCAP31, INSM1, CD36, COL5A2, TDRD1, TNFRSF10D, DENND1A, TRAPPC13,
PDLIM3, KCNK12, SEMA5A, SMAD4, WDR5B, DENR, FAM13C, TTI1, RAP2A, KIF3C, SPRED3, CSF1R, ABCG2, H4C1, PCYT1B, MINDY4, LARP1, VPS35L, RAB3C, TUBB, EEF1AKMT4, CARNS1, EIF2AK1, BLVRA, EMB,
GLCCI1, FAM111A, HDAC6, TMEM41B, NAGPA, OBSL1, ENSG00000254536, PSMB2, CEPT1, ENSG00000290318, N4BP2L1, APOL2, TLL1, USP45, SPRN, MPZL3, BMP7, IGFBP7, ENSG00000258461, PIP5K1B, ADCY1, CGRRF1, PGR, GNAZ, MARCHF1,
FASTKD2, SPATA1, UVSSA, CTR9, UBALD2, MTHFD1L, GPAA1, PROS1, MGAT3, CHD7, CYP20A1, SLC9A1, ZNF41, DBX2, SPARC, TFEB, ENSG00000273217, PRSS12, ZNF324, TNFSF10, LOC128031832, STRADA, UQCRC1, POU6F2, TAL1,
P2RX5-TAX1BP3, FBXO8, MCTP1, POLR1A, ENSG00000258529, DTWD2, ROBO1, WDR17, SLC1A4, KLHL13, DIP2A, B4GAT1, IK, LRRC4, TRPC5, CDH11, ENSG00000286905, ERCC6, TEKT1, INTS1, ARHGAP32, NUB1, MRPL20, ADAM23, WNT5A
